# double-strand break repair via synthesis-dependent strand annealing

Organism: Candida parapsilosis CDC317
Source: Gene Ontology annotations
Aspect: biological process
Evidence codes: IEA electronic annotation

SDSA is a major mechanism of double-strand break repair in mitosis which allows for the error-free repair of a double-strand break without the exchange of adjacent sequences. The broken DNA searches for and base pairs with a homologous region in an intact chromosome. DNA synthesis initiates from the 3' end of the invading DNA strand, using the intact chromosome as the template. Newly synthesized DNA is then displaced from the template and anneal with its complement on the other side of the double-strand break.

Genes annotated directly (1):
- MPH1 (3'-5' DNA helicase): acts upstream of or within, IEA

Further genes annotated to more specific terms (2):
- RAD51 (recombinase)
- DLH1 (recombinase)

Identifier: GO:0045003
Parent terms: is a double-strand break repair via homologous recombination
Child terms with annotated genes: DNA recombinase assembly (2); meiotic strand displacement involved in double-strand break repair via SDSA (1)
